Organism: Drosophila melanogaster
Source: Alliance of Genome Resources disease annotations
Evidence codes: IEA electronic annotation

Associated genes (1):
- Ids (Iduronate 2-sulfatase): implicated via orthology, IEA based on IDS (Hsa), Ids (Mmu), ids (Dre)

Disease: mucopolysaccharidosis II
A mucopolysaccharidosis characterized by a deficiency of the lysosomal enzyme iduronate sulfatase.
Identifier: DOID:12799
Synonyms: deficiency of iduronate-2-sulphatase; Hunter's syndrome; Hunter syndrome; Hunter syndrome, gargoylism; I2S Deficiency; IDS deficiency
Parent terms: is a mucopolysaccharidosis; is a X-Linked Intellectual Developmental Disorders
